regulation of plasma lipoprotein particle levels (GO:0097006)
Homo sapiens, miEAA, GO Annotations mature

microRNAs (1):
- hsa-miR-19b-3p
